larval deutocerebrum
Drosophila melanogaster, Alliance of Genome Resources curated wild-type expression

Deutocerebrum of the embryo/larva.

Identifier: FBbt:00001957
Synonyms: embryonic/larval deuterocerebrum; embryonic/larval deutocerebrum; larval deuterocerebrum
Parent terms: is a larval neuromere; is a deutocerebrum; part of larval antennal segment; part of larval central brain; part of larval supraesophageal zone
Child terms with annotated genes: embryonic/larval antennal lobe (41)

Genes expressed here (7):
- CG2162 (uncharacterized protein): (third instar larval stage, in situ reporter) PMID:21800296
- Dr (Drop): (embryonic stage 15, immunohistochemistry) PMID:16929521
- fuss (fussel): (embryonic stage 13, RNA in situ) PMID:22874913; (embryonic stage 14, RNA in situ) PMID:22874913; 2 more
- krz (kurtz): (third instar larval stage, northern) PMID:10880488
- mGluR (metabotropic Glutamate Receptor): (third instar larval stage, immunohistochemistry) PMID:11536189
- sNPF (short neuropeptide F precursor): (larval stage, immunohistochemistry) PMID:18803813; (larval stage, in situ reporter) PMID:18803813
- Tdc2 (Tyrosine decarboxylase 2): (third instar larval stage, in situ reporter) PMID:24752702

Further genes annotated to more specific terms (39):
- anox (anorexia)
- DIP-epsilon (Dpr-interacting protein epsilon)
- Eaat2 (Excitatory amino acid transporter 2)
- ey (eyeless)
- Fkbp14 (FK506-binding protein 14)
- Galphaq (G protein alpha subunit q)
- Gr21a (Gustatory receptor 21a)
- Gr2a (Gustatory receptor 2a)
- hth (homothorax)
- kra (krasavietz)
- lilli (lilliputian)
- Moe (Moesin)
- Myo31DF (Myosin 31DF)
- Or13a (Odorant receptor 13a)
- Or1a (Odorant receptor 1a)
- Or22c (Odorant receptor 22c)
- Or24a (Odorant receptor 24a)
- Or30a (Odorant receptor 30a)
- Or33a (Odorant receptor 33a)
- Or33b (Odorant receptor 33b)
- Or35a (Odorant receptor 35a)
- Or42a (Odorant receptor 42a)
- Or42b (Odorant receptor 42b)
- Or45a (Odorant receptor 45a)
- Or45b (Odorant receptor 45b)
- Or47a (Odorant receptor 47a)
- Or49a (Odorant receptor 49a)
- Or59a (Odorant receptor 59a)
- Or63a (Odorant receptor 63a)
- Or67b (Odorant receptor 67b)
- Or74a (Odorant receptor 74a)
- Or82a (Odorant receptor 82a)
- Or83a (Odorant receptor 83a)
- Or85c (Odorant receptor 85c)
- Or94b (Odorant receptor 94b)
- orb (oo18 RNA-binding protein)
- sfl (sulfateless)
- Slob (Slowpoke binding protein)
- Tsp42Ef (Tetraspanin 42Ef)
